Pathway: methylglyoxal degradation III
Species: Homo sapiens
Database: Biocyc, Enrichment Map gene sets
Identifier: PWY-5453

Genes (3):
- CYP2E1 (cytochrome P450 family 2 subfamily E member 1)
- AKR1B10 (aldo-keto reductase family 1 member B10)
- AKR1B1 (aldo-keto reductase family 1 member B)
